Uridine
Homo sapiens, Harmonizome dataset HMDB Metabolites of Enzymes

Link: http://www.hmdb.ca/metabolites/HMDB00296
Set type: metabolite
Association: protein-metabolite associations by manual literature curation
Measurement: association by literature curation

Genes (25):
- CDA (cytidine deaminase)
- NT5C1A (5'-nucleotidase, cytosolic IA)
- APOBEC3D (apolipoprotein B mRNA editing enzyme catalytic subunit 3D)
- APOBEC3B (apolipoprotein B mRNA editing enzyme catalytic subunit 3B)
- NT5E (5'-nucleotidase ecto)
- NT5C1B (5'-nucleotidase, cytosolic IB)
- NT5C3A (5'-nucleotidase, cytosolic IIIA)
- PUS10 (pseudouridine synthase 10)
- DKC1 (dyskerin pseudouridine synthase 1)
- UCK2 (uridine-cytidine kinase 2)
- AICDA (activation induced cytidine deaminase)
- NT5C2 (5'-nucleotidase, cytosolic II)
- PUSL1 (pseudouridine synthase like 1)
- PUS3 (pseudouridine synthase 3)
- APOBEC3H (apolipoprotein B mRNA editing enzyme catalytic subunit 3H)
- UPP2 (uridine phosphorylase 2)
- PUS1 (pseudouridine synthase 1)
- NT5C (5', 3'-nucleotidase, cytosolic)
- NT5M (5',3'-nucleotidase, mitochondrial)
- APOBEC3F (apolipoprotein B mRNA editing enzyme catalytic subunit 3F)
- APOBEC3A (apolipoprotein B mRNA editing enzyme catalytic subunit 3A)
- APOBEC3C (apolipoprotein B mRNA editing enzyme catalytic subunit 3C)
- UCKL1 (uridine-cytidine kinase 1 like 1)
- UPP1 (uridine phosphorylase 1)
- UCK1 (uridine-cytidine kinase 1)
